hepatocellular adenoma
Homo sapiens, Rat Genome Database disease ontology annotations

A liver benign neoplasm that is located in liver cells and that is composed_of epithelial tissue in which tumor cells form glands or glandlike structures.

Identifier: DOID:0050868
Synonyms: Benign Hepatoma; benign hepatomas; hepatocellular adenomas; liver cell adenoma; liver cell adenomas
Parent terms: is a adenoma; is a liver benign neoplasm
Child terms with annotated genes: familial hepatic adenoma (1)
Evidence codes: EXP inferred from experiment; IAGP association of genotype and phenotype; ISO sequence orthology; ISS sequence or structural similarity

Genes annotated directly (18):
- NR1H4 (nuclear receptor subfamily 1 group H member 4): ISO PMID:17183066
- CDKN1B (cyclin dependent kinase inhibitor 1B): EXP from CTD PMID:17620307
- HP (haptoglobin): ISO PMID:10569800
- CTNNB1 (catenin beta 1): EXP from CTD PMID:21147764
- MKI67 (marker of proliferation Ki-67): EXP from CTD PMID:31939706
- UNC45A (unc-45 myosin chaperone A): IAGP from ClinVar PMID:25741868
- KRAS (KRas proto-oncogene, GTPase): induces, ISO PMID:8446626
- UBE2E2 (ubiquitin conjugating enzyme E2 E2): EXP from CTD PMID:27914986
- CARM1 (coactivator associated arginine methyltransferase 1): ISO PMID:23912631
- PTPN11 (protein tyrosine phosphatase non-receptor type 11): ISS from MouseDO
- HNF1A (HNF1 homeobox A): exacerbates, IAGP PMID:17663417 | susceptibility, IAGP PMID:12355088; IAGP PMID:14598263
- HRAS (HRas proto-oncogene, GTPase): EXP from CTD PMID:8200073
- TMEM70 (transmembrane protein 70): EXP from CTD PMID:27914986
- NR1I3 (nuclear receptor subfamily 1 group I member 3): EXP from CTD PMID:25656644
- PTEN (phosphatase and tensin homolog): EXP from CTD PMID:27022031; ISO PMID:15199412
- CYP2E1 (cytochrome P450 family 2 subfamily E member 1): treatment, ISO PMID:23543859
- A2M (alpha-2-macroglobulin): EXP from CTD PMID:15509519; ISO PMID:15509519
- MAP3K8 (mitogen-activated protein kinase kinase kinase 8): ameliorates, ISO PMID:26560698
